Gene list: histone acetylation (GO:0016573)
Species: Caenorhabditis elegans
Database: WormEnrichr library Coexpression Predicted GO Biological Process 2018
Set type: genes predicted for the term from their co-expression with genes already linked to it

Genes (47):
swsn-2.2, ari-1.2, ran-1, kbp-2, lin-53, apc-11, lsm-1, vps-72, ssup-72, ung-1, crn-1, tba-1, npp-18, cyn-10, lin-65, cyk-4, mrg-1, cdk-1, cdl-1, hel-1, zen-4, sut-6, pen-2, pig-1, set-1,
snrp-3, pola-1, pmlr-1, pcn-1, lin-37, mei-1, lin-54, cyb-1, ced-9, rfc-3, tipn-1, dscc-1, pqbp-1.1, mis-12, efl-1, rsp-6, mcm-7, cpsf-4, rpa-2, bub-3, chaf-1, bud-31
